Organism: Mus musculus
Source: Gene Ontology annotations
Aspect: cellular component
Evidence codes: IBA biological aspect of ancestor; IDA direct assay; IEA electronic annotation; ISO sequence orthology

Genes annotated directly (7):
- B2m (beta-2 microglobulin): part of, IBA
- Cd74: part of, IDA PMID:7985028
- H2-Aa: part of, IDA PMID:11148202; IDA (part of spleen) PMID:7679955; IDA PMID:7985028; IDA (part of spleen) PMID:8598040; 7 more
- H2-Ab1: part of, IDA PMID:11148202; IDA PMID:7679955; IDA PMID:7985028; IDA PMID:8598040; 6 more
- H2-DMb2: part of, IEA; ISO
- H2-Ea: part of, IEA; IBA
- H2-Eb2: part of, IEA; ISO

Genes annotated directly: part of, IEA; IBA; ISO (5):
H2-Oa, H2-DMb1, H2-Eb1, H2-DMa, H2-Ob

GO term: MHC class II protein complex
A transmembrane protein complex composed of an MHC class II alpha and MHC class II beta chain, and with or without a bound peptide or polysaccharide antigen.
Identifier: GO:0042613
Parent terms: is a MHC protein complex
